# mouth hook

Organism: Drosophila melanogaster
Source: FlyBase phenotype annotations (phenotypic class, or the anatomical structure affected)

A moveable chitinous structures at the anterior tip of the cephalopharyngeal skeleton of the larva. There is a bilateral pair of these, with one on either side of the atrium. Each mouth hook has three processes: a hooked oral process extending anteriorly, a ventral process, and a dorsal process extending dorso-posteriorly to the median tooth. The mouth hooks develop from the maxillary segment.

Genes whose perturbation gives this phenotype (34):
- grh (grainy head): grh<B37> PMID:1909284
- cnc (cap-n-collar): cnc<C15> PMID:10952900; cnc<03921> PMID:11518508; cnc<J26> PMID:10952900; 16 more
- fs(1)h (female sterile (1) homeotic): fs(1)h<rnc> PMID:9832527
- stout (strung out): stout<UA104> PMID:9832527; stout<TA181> PMID:9832527; stout<4> PMID:9832527
- Girdin (girdin): Girdin<2> (germline clone) PMID:25968313; Girdin<c06007> (germline clone) PMID:25968313; Girdin<1> (germline clone) PMID:25968313; 1 more
- dare (defective in the avoidance of repellents): dare<102> PMID:10498693
- pum (pumilio): pum<680> PMID:12015297
- ttk (tramtrack): ttk<1e11> PMID:8504931
- dome (domeless): dome<unspecified> (germline clone) PMID:16277982
- Max (Max): Max<1> (third instar larval stage) PMID:19165923
- ATP7 (ATP7): ATP7<ΔP17> PMID:28119449; ATP7<ΔP17> (first instar larval stage) PMID:16251357
- dfc (defaced): dfc<C1> PMID:7498774; dfc<5A54> PMID:7498774
- disco (disconnected): disco<1> PMID:11139504
- Lpt (Lost PHDs of trr): Lpt<1> PMID:22569554
- fs(2)mel4 (female sterile (2) maternal effect lethal 4): fs(2)mel4<1> (maternal effect); fs(2)mel4<2> (maternal effect)
- bcd (bicoid): bcd<NRE2> PMID:12015297; bcd<NRE1> PMID:12015297
- osk (oskar): osk<6> (ectopic)
- Oatp74D (Organic anion transporting polypeptide 74D): Oatp74D<2> (first instar larval stage, increased number) PMID:30293839; Oatp74D<1> (first instar larval stage, increased number) PMID:30293839
- odd (odd skipped): odd<hs.PS> PMID:9806933
- ftz-f1 (ftz transcription factor 1): ftz-f1<RNAi.hs.cCa> PMID:10985382; ftz-f1<hs.PM> (heat sensitive) PMID:11060234
- Syx1A (Syntaxin 1A): Syx1A<Δ229> PMID:11717347
- ple (pale): ple<4> PMID:3126282
- Dfd (Deformed): Dfd<hs.PK> (ectopic, embryonic stage, heat sensitive) PMID:8948580; Dfd<16> (larval stage) PMID:7867505; Dfd<12> PMID:10370122; 8 more
- nej (nejire): nej<TA57> PMID:9832527; nej<Q7> PMID:9832527
- y (yellow): y<RU>
- hb (hunchback): hb<8> PMID:9376318
- gt (giant): gt<YA82> PMID:2892760
- Ctr1A (Copper transporter 1A): Ctr1A<25> (maternal effect) PMID:17573340; Ctr1A<25> PMID:17573340
- spen (split ends): spen<poc361> PMID:10556062
- Ser (Serrate): Ser<RX107> PMID:8162853; Ser<RX106> PMID:10101132; Ser<Rx103> PMID:8162853; 8 more
- lab (labial): lab<14> PMID:7907275
- Stat92E (Signal-transducer and activator of transcription protein at 92E): Stat92E<6349> (germline clone) PMID:16277982
- Btk (Bruton tyrosine kinase): Btk<k00206> (posterior) PMID:9660965; Btk<k05610> (posterior) PMID:9660965
- flz (filzig): flz<unspecified>

Identifier: FBbt:00001846
Parent terms: is a cuticular specialization; part of cephalopharyngeal skeleton
